chemical compound accumulation: decreased (dehydro-D-arabinono-1,4-lactone)
Saccharomyces cerevisiae S288C, Saccharomyces Genome Database phenotype annotations

Parent terms: is a chemical compound accumulation: decreased

Genes whose perturbation gives this phenotype (1):
- ARA2 (D-arabinose 1-dehydrogenase (NAD(P)(+)) ARA2): null, classical genetics PMID:17097644
